cfa-miR-450a
Canis lupus familiaris, miRDB v6.0

Method: targets predicted by MirTarget, scored from 50 to 100; a score above 80 is most likely real

Predicted targets, score 80 to 90 (15):
- ABLIM1 (actin binding LIM protein 1)
- AFG1L (AFG1 like ATPase)
- AMD1 (adenosylmethionine decarboxylase 1)
- ANKS1B (ankyrin repeat and sterile alpha motif domain containing 1B)
- ARL6IP6 (ADP ribosylation factor like GTPase 6 interacting protein 6)
- CA13 (carbonic anhydrase 13)
- FMR1 (Fragile X messenger ribonucleoprotein 1)
- ITPRIPL1 (ITPRIP like 1)
- KCTD1 (potassium channel tetramerization domain containing 1)
- LITAF (lipopolysaccharide induced TNF factor)
- MEIS2 (Meis homeobox 2)
- NRXN2 (neurexin 2)
- PRRG2 (proline rich and Gla domain 2)
- TLR4 (toll like receptor 4)
- UNCX (UNC homeobox)

Predicted targets, score 90 to 100 (3):
- CHMP2B (charged multivesicular body protein 2B)
- DUSP10 (dual specificity phosphatase 10)
- RAB11FIP2 (RAB11 family interacting protein 2)

Transcript models since retired from RefSeq, score 80 or more (50):
- XM_003639652
- XM_005615663
- XM_005621128
- XM_005623718
- XM_005627683
- XM_005631520
- XM_005631521
- XM_005631522
- XM_005631523
- XM_005631524
- XM_005631525
- XM_005631526
- XM_005631527
- XM_005631528
- XM_005631530
- XM_005631531
- XM_005631532
- XM_005631533
- XM_005631534
- XM_005637750
- XM_005638219
- XM_014108808
- XM_014108810
- XM_014108811
- XM_014108812
- XM_014108813
- XM_014108814
- XM_014108815
- XM_014108816
- XM_014108817
- XM_014108818
- XM_014108819
- XM_014108820
- XM_014108821
- XM_014109519
- XM_014109521
- XM_014115490
- XM_014117722
- XM_014119283
- XM_014120518
- XM_014120953
- XM_014120954
- XM_014120955
- XM_014120956
- XM_540881
- XM_541748
- XM_544702
- XM_846336
- XM_852092
- XM_861842
